Organism: Mus musculus
Source: Alliance of Genome Resources disease annotations
Evidence codes: IEA electronic annotation

Associated genes (4):
- Cdc25a (cell division cycle 25A): marker via orthology, IEA based on CDC25A (Hsa)
- Cdc25b (cell division cycle 25B): marker via orthology, IEA based on CDC25B (Hsa)
- Cdc25c (cell division cycle 25C): marker via orthology, IEA based on CDC25C (Hsa)
- Sfn (stratifin): implicated via orthology, IEA based on SFN (Hsa)

Disease: vulva squamous cell carcinoma
A vulva carcinoma and has material basis in squamous cells and is located in the epidermis of the vulvar tissue.
Identifier: DOID:2101
Synonyms: squamous cell carcinoma of vulva; vulvar epidermoid carcinoma; vulvar squamous cell carcinoma
Parent terms: is a vulva carcinoma; is a squamous cell carcinoma
